Disease: cone-rod dystrophy 6
Species: Homo sapiens
Database: GenCC gene-disease validity submissions
Identifier: MONDO:0011143

Genes (1):
- GUCY2D (guanylate cyclase 2D, retinal): strong (autosomal dominant, Labcorp Genetics (formerly Invitae)) PMID:9618177 PMID:11115851
